Organism: Homo sapiens
Source: Gene Ontology annotations
Aspect: molecular function
Evidence codes: IBA biological aspect of ancestor; IDA direct assay; IEA electronic annotation; IMP mutant phenotype; ISS sequence or structural similarity; TAS traceable author statement

Genes annotated directly (5):
- SLC5A6 (solute carrier family 5 member 6): enables, IDA PMID:20980265
- SLC5A5 (solute carrier family 5 member 5): enables, IMP PMID:12021185; IDA (has target start location external side of plasma membrane; has target end location cytoplasmic side of plasma membrane; occurs in plasma membrane) PMID:21988488; IDA (has target start location external side of plasma membrane; has target end location cytoplasmic side of plasma membrane; occurs in plasma membrane) PMID:26599396; IMP (has target start location external side of plasma membrane; has target end location cytoplasmic side of plasma membrane; occurs in plasma membrane) PMID:26831514; 3 more
- MFSD8 (major facilitator superfamily domain containing 8): enables, IDA PMID:34910516; IBA
- ANO1 (anoctamin 1): enables, IMP PMID:25201006
- SLC26A4 (solute carrier family 26 member 4): enables, TAS PMID:10192399; IMP PMID:11932316; IDA PMID:12107249; TAS; 1 more

Further genes annotated to more specific terms (1):
- SLC5A8 (solute carrier family 5 member 8)

GO term: iodide transmembrane transporter activity
Enables the transfer of iodide ions from one side of a membrane to the other.
Identifier: GO:0015111
Parent terms: is a monoatomic anion transmembrane transporter activity
Child terms with annotated genes: sodium:iodide symporter activity (1); iodide channel activity (1)
